microRNA set: formaldehyde dehydrogenase activity (GO:0018467)
Species: Homo sapiens
Database: miEAA, GO Annotations indirect mature

microRNAs (69):
- hsa-let-7a-5p
- hsa-let-7b-5p
- hsa-let-7c-5p
- hsa-let-7d-5p
- hsa-let-7e-5p
- hsa-let-7f-5p
- hsa-let-7g-5p
- hsa-let-7i-5p
- hsa-miR-106b-5p
- hsa-miR-1227-3p
- hsa-miR-1247-3p
- hsa-miR-1286
- hsa-miR-143-3p
- hsa-miR-155-5p
- hsa-miR-218-5p
- hsa-miR-3160-3p
- hsa-miR-3613-3p
- hsa-miR-371a-5p
- hsa-miR-371b-5p
- hsa-miR-372-5p
- hsa-miR-373-5p
- hsa-miR-377-5p
- hsa-miR-3927-3p
- hsa-miR-4252
- hsa-miR-4269
- hsa-miR-4282
- hsa-miR-4451
- hsa-miR-4458
- hsa-miR-4487
- hsa-miR-4500
- hsa-miR-455-3p
- hsa-miR-4635
- hsa-miR-4668-5p
- hsa-miR-4709-3p
- hsa-miR-4715-3p
- hsa-miR-4722-5p
- hsa-miR-4770
- hsa-miR-4777-5p
- hsa-miR-518d-5p
- hsa-miR-518e-5p
- hsa-miR-518f-5p
- hsa-miR-5197-5p
- hsa-miR-519a-5p
- hsa-miR-519b-5p
- hsa-miR-519c-5p
- hsa-miR-520c-5p
- hsa-miR-520g-5p
- hsa-miR-522-5p
- hsa-miR-523-5p
- hsa-miR-526a-5p
- hsa-miR-548u
- hsa-miR-549a-3p
- hsa-miR-558
- hsa-miR-5582-5p
- hsa-miR-5589-3p
- hsa-miR-6086
- hsa-miR-6088
- hsa-miR-616-5p
- hsa-miR-6499-3p
- hsa-miR-6510-3p
- hsa-miR-6516-5p
- hsa-miR-6715b-5p
- hsa-miR-6799-5p
- hsa-miR-6831-5p
- hsa-miR-6872-3p
- hsa-miR-7161-5p
- hsa-miR-8087
- hsa-miR-873-5p
- hsa-miR-98-5p
